Organism: Homo sapiens
Source: Enrichr library lncHUB lncRNA Co-Expression
Set type: genes whose expression correlates most with the named gene across public RNA-seq samples
Resource: https://amp.pharm.mssm.edu/lnchub/

Genes (100):
- ABRACL (ABRA C-terminal like)
- ABT1 (activator of basal transcription 1)
- ACTL6A (actin like 6A)
- ADAD2 (adenosine deaminase domain containing 2)
- ALG1L1P (ALG1 like 1, pseudogene)
- ANKRD65 (ankyrin repeat domain 65)
- ARHGAP23 (Rho GTPase activating protein 23)
- ARHGEF19 (Rho guanine nucleotide exchange factor 19)
- BCAT2 (branched chain amino acid transaminase 2)
- BICDL2 (BICD family like cargo adaptor 2)
- BLCAP (BLCAP apoptosis inducing factor)
- BRIX1 (biogenesis of ribosomes BRX1)
- BTBD16 (BTB domain containing 16)
- C12orf56 (chromosome 12 open reading frame 56)
- CAPN1 (calpain 1)
- CAPNS2 (calpain small subunit 2)
- CBY2 (chibby family member 2)
- CLMB (calcimembrin)
- CNKSR1 (connector enhancer of kinase suppressor of Ras 1)
- CORO2A (coronin 2A)
- CXADR (CXADR cell adhesion molecule)
- DGKA (diacylglycerol kinase alpha)
- DIPK2A (divergent protein kinase domain 2A)
- DQX1 (DEAQ-box RNA dependent ATPase 1)
- DTX2 (deltex E3 ubiquitin ligase 2)
- DUSP11 (dual specificity phosphatase 11)
- ELF3 (E74 like ETS transcription factor 3)
- EPHA1 (EPH receptor A1)
- ESRP2 (epithelial splicing regulatory protein 2)
- EVPL (envoplakin)
- F11R (F11 receptor)
- FOXN1 (forkhead box N1)
- FOXQ1 (forkhead box Q1)
- FXYD3 (FXYD domain containing ion transport regulator 3)
- GJB4 (gap junction protein beta 4)
- GJB7 (gap junction protein beta 7)
- GLRX3 (glutaredoxin 3)
- GPR87 (G protein-coupled receptor 87)
- GRHL3 (grainyhead like transcription factor 3)
- HAS3 (hyaluronan synthase 3)
- HDAC1 (histone deacetylase 1)
- ID1 (inhibitor of DNA binding 1)
- IQANK1 (IQ motif and ankyrin repeat containing 1)
- IRF6 (interferon regulatory factor 6)
- KDF1 (keratinocyte differentiation factor 1)
- KLF5 (KLF transcription factor 5)
- KRTAP5-9 (keratin associated protein 5-9)
- KRTCAP3 (keratinocyte associated protein 3)
- LAD1 (ladinin 1)
- LRATD1 (LRAT domain containing 1)
- MAPK13 (mitogen-activated protein kinase 13)
- METAP1 (methionyl aminopeptidase 1)
- MTA2 (metastasis associated 1 family member 2)
- NADSYN1 (NAD synthetase 1)
- NECTIN1 (nectin cell adhesion molecule 1)
- NECTIN4 (nectin cell adhesion molecule 4)
- NTF4 (neurotrophin 4)
- NUP37 (nucleoporin 37)
- NUP54 (nucleoporin 54)
- OR13A1 (olfactory receptor family 13 subfamily A member 1)
- OR5M11 (olfactory receptor family 5 subfamily M member 11)
- OR9K2 (olfactory receptor family 9 subfamily K member 2)
- OVOL1 (ovo like transcriptional repressor 1)
- PADI3 (peptidyl arginine deiminase 3)
- PDCD10 (programmed cell death 10)
- PEDS1 (plasmanylethanolamine desaturase 1)
- PERP (p53 apoptosis effector related to PMP22)
- PEX13 (peroxisomal biogenesis factor 13)
- PLEKHG6 (pleckstrin homology and RhoGEF domain containing G6)
- POLR1D (RNA polymerase I and III subunit D)
- PPARG (peroxisome proliferator activated receptor gamma)
- PSMD7 (proteasome 26S subunit, non-ATPase 7)
- PTK6 (protein tyrosine kinase 6)
- RAB25 (RAB25, member RAS oncogene family)
- RAB5IF (RAB5 interacting factor)
- RAPGEFL1 (Rap guanine nucleotide exchange factor like 1)
- REEP4 (receptor accessory protein 4)
- RHBDL2 (rhomboid like 2)
- RNF7 (ring finger protein 7)
- RPIA (ribose 5-phosphate isomerase A)
- S100A11 (S100 calcium binding protein A11)
- SDC1 (syndecan 1)
- SDR42E1 (short chain dehydrogenase/reductase family 42E, member 1)
- SEMA3F (semaphorin 3F)
- SH2D3A (SH2 domain containing 3A)
- SRC (SRC proto-oncogene, non-receptor tyrosine kinase)
- SSH3 (slingshot protein phosphatase 3)
- STAP2 (signal transducing adaptor family member 2)
- STYK1 (STY kinase 1)
- SYTL1 (synaptotagmin like 1)
- TAS2R38 (taste 2 receptor member 38)
- TBX6 (T-box transcription factor 6)
- TGIF2-RAB5IF (TGIF2-RAB5IF readthrough)
- TMEM41A (transmembrane protein 41A)
- TMPRSS4 (transmembrane serine protease 4)
- TNFRSF21 (TNF receptor superfamily member 21)
- TP63 (tumor protein p63)
- VSIG2 (V-set and immunoglobulin domain containing 2)
- WNT7B (Wnt family member 7B)
- ZNF440 (zinc finger protein 440)

Gene list: LINC02562
